CP neuron(WBbt:0005310)
Caenorhabditis elegans, WormEnrichr library Anatomic Associations WormBase 2018

Set type: genes associated with an anatomical structure

Genes (10):
- bas-1 (Aromatic-L-amino-acid decarboxylase)
- bnc-1 (Basonuclin zinc finger protein homolog)
- flp-12 (FMRF-Like Peptide)
- flp-3 (TPLGTMRF-amide)
- lin-29 (C2H2-type domain-containing protein;Zinc finger transcription factor lin-29)
- ntc-1 (Nematocin)
- pag-3 (Zinc finger protein GFI1 homolog pag-3)
- pdf-1 (Pigment dispersing factor homolog pdf-1)
- tph-1 (Biopterin-dependent aromatic amino acid hydroxylase family profile domain-containing protein)
- unc-55 (Nuclear hormone receptor unc-55)
